ZNF48 (zinc finger protein 48) (part 2 of 2)
Homo sapiens, TFLink, small- and large-scale evidence

Targets, continued:
NAA80, NAALAD2, NAB1, NAB2, NABP1, NABP2, NACA, NACC2, NADK2, NAE1, NAF1, NAGK, NAGLU, NAGPA, NAIF1, NALF2, NAMPT, NANOS1, NANS, NAPB, NAPEPLD, NAPG, NARF, NARS1, NASP,
NAT9, NAV2, NBAS, NBEA, NBEAL1, NBN, NBPF1, NBPF19, NBPF9, NBR1, NCAPD2, NCAPD3, NCAPG, NCAPG2, NCAPH, NCAPH2, NCBP1, NCBP2, NCBP2AS2, NCBP3, NCDN, NCK1, NCKAP1, NCKIPSD, NCMAP,
NCOA1, NCOA2, NCOA3, NCOA4, NCOA5, NCOA6, NCOA7, NCOR1, NCOR2, NCSTN, NDC1, NDE1, NDFIP1, NDFIP2, NDOR1, NDRG1, NDRG2, NDRG3, NDRG4, NDUFA11, NDUFA12, NDUFA6, NDUFA8, NDUFAB1, NDUFAF1,
NDUFAF3, NDUFAF4, NDUFAF5, NDUFAF6, NDUFB1, NDUFB10, NDUFB5, NDUFB7, NDUFB9, NDUFC1, NDUFC2, NDUFC2-KCTD14, NDUFS2, NDUFS3, NDUFS4, NDUFS6, NDUFS7, NDUFS8, NDUFV1, NDUFV2, NECAB2, NECAB3, NECAP1, NECAP2, NECTIN1,
NECTIN2, NECTIN3, NEDD1, NEDD4, NEDD4L, NEDD9, NEFM, NEGR1, NEIL1, NEIL2, NEIL3, NEK1, NEK11, NEK3, NEK4, NEK5, NEK9, NELFA, NELFCD, NELFE, NEMF, NEMP1, NEMP2, NENF, NEO1,
NES, NET1, NETO2, NEU1, NEURL2, NEURL3, NEUROD4, NF1, NF2, NFAT5, NFATC2, NFATC2IP, NFATC3, NFE2L1, NFE2L2, NFE2L3, NFIA, NFIB, NFIC, NFIL3, NFIX, NFKB2, NFKBIA, NFKBIL1, NFKBIZ,
NFS1, NFU1, NFYC, NGDN, NGFR, NGLY1, NGRN, NHERF1, NHERF2, NHLRC1, NHLRC2, NHSL1, NHSL3, NIBAN3, NIF3L1, NIN, NINJ1, NIP7, NIPA1, NIPA2, NIPAL3, NIPBL, NIPSNAP2, NKAIN1, NKAPD1,
NKIRAS1, NKIRAS2, NKTR, NLE1, NLGN2, NLGN4Y, NLK, NLN, NLRC4, NLRC5, NLRX1, NMBR, NMD3, NME1, NME2, NME4, NME6, NMNAT1, NMNAT3, NMRAL1, NMT1, NMUR1, NNMT, NNT, NOAZFP,
NOB1, NOC2L, NOC3L, NOC4L, NOCT, NOD1, NOG, NOL10, NOL11, NOL3, NOL4L, NOL7, NOL9, NOLC1, NOM1, NOMO1, NONO, NOP10, NOP14, NOP16, NOP2, NOP53, NOP56, NOP58, NOP9,
NOS3, NOTCH2NLA, NOTUM, NOX5, NOXA1, NOXO1, NPAS2, NPAT, NPC2, NPDC1, NPEPPS, NPHP1, NPHP3, NPIPB2, NPL, NPLOC4, NPM1, NPPB, NPR3, NPRL2, NPRL3, NPTX1, NPW, NQO2, NR0B2,
NR1D2, NR1H2, NR1H3, NR1I3, NR2C2, NR2C2AP, NR2F1, NR2F2, NR2F6, NR3C1, NR4A1, NR6A1, NRAS, NRBP1, NRDC, NRDE2, NREP, NRG1, NRIP1, NRM, NRP1, NRSN2, NSA2, NSD2, NSD3,
NSFL1C, NSG2, NSL1, NSMAF, NSMCE2, NSMCE3, NSMF, NSUN3, NSUN4, NSUN5, NSUN6, NT5C, NT5C3A, NT5DC1, NT5DC2, NTAN1, NTAQ1, NTHL1, NTMT1, NUAK2, NUB1, NUBP1, NUBP2, NUBPL, NUCB2,
NUCKS1, NUCLEOLIN, NUDC, NUDCD2, NUDCD3, NUDT13, NUDT16, NUDT17, NUDT21, NUDT3, NUDT4, NUDT4B, NUDT5, NUDT6, NUDT8, NUDT9, NUF2, NUFIP2, NUMA1, NUMB, NUP133, NUP153, NUP214, NUP37, NUP42,
NUP54, NUP88, NUP98, NUS1, NUTF2, NUTM1, NVL, NXF1, NXN, NXPH1, NXPH4, NXT2, NYAP1, NYNRIN, OAT, OAZ1, OAZ2, OAZ3, OBI1, OBSCN-AS1, OBSL1, OCIAD1, OCRL, ODAD4, ODAM,
ODC1, OGDHL, OGFOD2, OGFOD3, OGT, OLA1, OLFM1, OLFM2, OLFM3, OLFML2B, OLFML3, OMA1, ONECUT1, OPA1, OPN3, OPRM1, ORC2, ORC5, ORMDL1, ORMDL2, ORMDL3, OS9, OSBP2, OSBPL10, OSBPL2,
OSCP1, OSER1, OSGEP, OSGIN1, OSGIN2, OSMR, OST4, OSTM1, OTOA, OTOP2, OTUB2, OTUD1, OTUD6B, OTUD7B, OTULIN, OTX1, OXLD1, OXR1, OXSR1, OXTR, P2RX4, P2RX6, P2RY2, P3H2, P3H4,
P4HA2, P4HB, PA2G4, PAAT, PABIR2, PABPC1L, PABPC4, PACRG, PACRGL, PACS1, PACSIN2, PAF1, PAFAH1B1, PAFAH1B2, PAFAH1B3, PAFAH2, PAG1, PAIP1, PAK2, PAK4, PALB2, PALLD, PALM, PALM2AKAP2, PALM3,
PALS1, PAM, PAM16, PANK2, PANX1, PAPOLA, PAPSS1, PAPSS2, PAQR4, PAQR9, PARD3B, PARD6B, PARG, PARK7, PARL, PARN, PARP1, PARP10, PARP12, PARP4, PARP9, PARPBP, PATJ, PATL2, PATZ1,
PAX3, PAXBP1, PAXIP1, PBK, PBLD, PBRM1, PBX1, PBX3, PCBD2, PCBP1, PCBP2, PCCA, PCCB, PCDH9, PCDHB13, PCDHB8, PCED1A, PCF11, PCGF1, PCGF2, PCGF3, PCGF5, PCGF6, PCID2, PCIF1,
PCK1, PCLAF, PCM1, PCNA, PCNP, PCNX4, PCSK1, PCSK6, PCSK9, PCTP, PCYOX1, PCYOX1L, PDCD1, PDCD10, PDCD11, PDCD2, PDCD2L, PDCD4, PDCD6, PDCD6IP, PDCD7, PDCL, PDE11A, PDE2A, PDE4A,
PDE4C, PDE4D, PDE4DIP, PDE5A, PDE6D, PDE7A, PDE8A, PDGFA, PDGFB, PDGFC, PDGFRB, PDHA1, PDHB, PDIA3, PDIA5, PDIA6, PDIK1L, PDK1, PDK2, PDK3, PDLIM1, PDLIM2, PDLIM5, PDLIM7, PDPR,
PDS5A, PDS5B, PDSS1, PDXK, PDXP, PDZD7, PDZD9, PEBP4, PECR, PEG10, PELI1, PELI3, PELP1, PEMT, PEPD, PER1, PER2, PER3, PET100, PET117, PEX10, PEX11A, PEX19, PEX2, PEX26,
PEX3, PEX39, PEX5L, PFDN1, PFDN5, PFKFB2, PFKFB3, PFKL, PFKM, PFN1, PFN4, PGAM5, PGAP2, PGAP4, PGAP6, PGBD1, PGBD2, PGBD3, PGBD4, PGBD5, PGCKA1, PGD, PGGT1B, PGK1, PGLS,
PGM3, PGP, PGPEP1L, PGRMC2, PGS1, PHACTR2, PHACTR4, PHAF1, PHB1, PHB2, PHC2, PHF1, PHF10, PHF19, PHF20, PHF20L1, PHF21A, PHF23, PHF3, PHF6, PHF7, PHF8, PHKA1, PHKB, PHKG2,
PHLDA1, PHLDB2, PHLPP2, PHOSPHO2, PHPT1, PHTF1, PHTF2, PHYH, PHYHIP, PHYHIPL, PHYKPL, PI4KA, PI4KB, PIAS2, PIAS3, PIAS4, PIDD1, PIERCE1, PIERCE2, PIEZO1, PIF1, PIGA, PIGB, PIGBOS1, PIGC,
PIGF, PIGG, PIGH, PIGO, PIGT, PIGX, PIGZ, PIH1D2, PIK3C3, PIK3IP1, PIK3R1, PIKFYVE, PIM1, PIM2, PIM3, PIMREG, PIN1, PINX1, PIP4K2B, PIP4K2C, PIP4P2, PIP5K1B, PIP5K1C, PIR, PISD,
PITHD1, PITPNB, PITPNC1, PITPNM3, PITRM1, PITX3, PIWIL4, PJA2, PKD1, PKD1L2, PKD2, PKDCC, PKIB, PKIG, PKM, PKMYT1, PKN1, PKN2, PKN3, PKP2, PLA2G12A, PLA2G12B, PLA2G4B, PLA2G4C, PLAA,
PLAG1, PLAGL2, PLAT, PLCB1, PLCB4, PLCG1, PLCG2, PLCH1, PLCXD1, PLD1, PLD3, PLD6, PLEC, PLEKHA3, PLEKHA4, PLEKHA8, PLEKHB1, PLEKHB2, PLEKHF2, PLEKHG2, PLEKHG3, PLEKHG4, PLEKHG5, PLEKHG6, PLEKHH1,
PLEKHH2, PLEKHJ1, PLEKHM1, PLEKHM3, PLEKHO1, PLGRKT, PLIN2, PLIN3, PLIN4, PLIN5, PLK1, PLK2, PLK3, PLK4, PLLP, PLOD1, PLOD2, PLOD3, PLPBP, PLPP1, PLPP3, PLPP5, PLPP6, PLPPR1, PLS1,
PLS3, PLSCR1, PLSCR4, PLXNA2, PLXNC1, PLXND1, PMAIP1, PMEL, PMM1, PMPCB, PMS1, PMS2, PNCK, PNKP, PNMA8A, PNN, PNO1, PNPLA7, PNPLA8, PNPO, PNRC2, PODXL2, POFUT1, POFUT2, POFUT3,
POGK, POGZ, POLA1, POLA2, POLD1, POLD3, POLD4, POLDIP2, POLDIP3, POLE, POLE2, POLE3, POLE4, POLG, POLG2, POLH, POLK, POLL, POLM, POLR1A, POLR1B, POLR1C, POLR1D, POLR1E, POLR1H,
POLR2A, POLR2B, POLR2C, POLR2D, POLR2E, POLR2F, POLR2H, POLR2I, POLR2J, POLR2J3, POLR2K, POLR2M, POLR3B, POLR3C, POLR3D, POLR3E, POM121, POM121C, POM121L2, POMGNT1, POMGNT2, POMP, POMT1, POMZP3, PON1,
PON2, PON3, POP4, POPDC1, POR, PORCN, POT1, POTEF, POU2AF3, POU2F2, POU4F1, PPA1, PPA2, PPAN, PPARD, PPARG, PPARGC1A, PPCDC, PPCS, PPFIA3, PPFIBP2, PPHLN1, PPIB, PPID, PPIH,
PPIL3, PPIL4, PPIP5K2, PPL, PPM1B, PPM1D, PPM1G, PPM1H, PPM1J, PPM1K, PPM1M, PPM1N, PPME1, PPP1CB, PPP1CC, PPP1R10, PPP1R11, PPP1R13B, PPP1R14B, PPP1R15B, PPP1R1B, PPP1R2, PPP1R26, PPP1R37, PPP1R3C,
PPP1R3D, PPP1R3E, PPP1R3G, PPP1R42, PPP1R8, PPP1R9B, PPP2CA, PPP2CB, PPP2R1A, PPP2R2A, PPP2R3B, PPP2R5B, PPP3CC, PPP4C, PPP4R1, PPP4R2, PPP4R3A, PPP5C, PPP5D1P, PPP6C, PPP6R1, PPP6R2, PPP6R3, PPT1, PRC1,
PRCD, PRDM10, PRDM11, PRDM4, PRDX1, PRDX3, PRDX4, PRDX5, PRDX6, PRELID1, PRELID2, PRELID3A, PREP, PREPL, PREX1, PRH1, PRICKLE1, PRICKLE3, PRICKLE4, PRIM2, PRKAA1, PRKAA2, PRKAB1, PRKAB2, PRKAG1,
PRKAG2, PRKAR1A, PRKAR2A, PRKCD, PRKCG, PRKCH, PRKCSH, PRKCZ, PRKD1, PRKD2, PRKD3, PRKDC, PRKN, PRKRIP1, PRLHR, PRLR, PRMT2, PRMT2IP, PRMT5, PRMT7, PRMT9, PRNP, PROC, PROCA1, PROKR1,
PROM1, PROS1, PROSER3, PROZ, PRPF18, PRPF19, PRPF3, PRPF38B, PRPF39, PRPF8, PRPSAP1, PRR14L, PRR15, PRR4, PRR7, PRRC2A, PRRC2B, PRRC2C, PRRT1B, PRRT2, PRSS12, PRSS27, PRSS35, PRSS48, PRUNE1,
PRUNE2, PRXL2A, PRXL2B, PSCA, PSD3, PSD4, PSEN1, PSIP1, PSMA1, PSMA2, PSMA3, PSMA5, PSMA6, PSMA7, PSMB1, PSMB10, PSMB3, PSMB5, PSMB6, PSMB9, PSMC2, PSMC4, PSMC5, PSMC6, PSMD12,
PSMD13, PSMD14, PSMD2, PSMD3, PSMD5, PSMD6, PSMD8, PSMD9, PSME1, PSME3, PSME3IP1, PSME4, PSMF1, PSMG1, PSMG3, PSORS1C1, PSPH, PSRC1, PSTK, PTBP2, PTBP3, PTCD1, PTCD3, PTCH1, PTDSS1,
PTDSS2, PTEN, PTER, PTGER1, PTGES3, PTGES3L, PTGFRN, PTGR1, PTGR2, PTGR3, PTK2, PTK2B, PTK7, PTMA, PTP4A1, PTP4A2, PTPA, PTPMT1, PTPN1, PTPN11, PTPN12, PTPN18, PTPN2, PTPN21, PTPN4,
PTPN9, PTPRA, PTPRG, PTPRH, PTPRK, PTPRN, PTPRO, PTPRS, PTPRZ1, PTS, PUF60, PUM1, PUM2, PURA, PURB, PUS1, PUS10, PUSL1, PVR, PWP2, PWWP2A, PWWP2B, PWWP3A, PXDC1, PXK,
PXMP2, PXT1, PXYLP1, PYCR1, PYCR2, PYGB, PYGO2, PYM1, PYROXD1, PYROXD2, PYURF, QARS1, QDPR, QKI, QNG1, QRICH1, QRSL1, QSER1, QTRT1, R3HCC1, R3HCC1L, R3HDM1, R3HDM2, R3HDML, RAB10,
RAB11FIP1, RAB11FIP3, RAB11FIP4, RAB11FIP5, RAB13, RAB14, RAB17, RAB18, RAB20, RAB24, RAB27A, RAB27B, RAB28, RAB32, RAB35, RAB37, RAB39A, RAB3B, RAB3C, RAB3D, RAB3GAP2, RAB3IL1, RAB40B, RAB4A, RAB5A,
RAB5B, RAB7A, RAB8A, RAB9A, RABEP1, RABEP2, RABGEF1, RABIF, RABL2B, RACK1, RAD1, RAD17, RAD23A, RAD23B, RAD50, RAD51C, RAD51D, RAD52, RAD9A, RAD9B, RADIL, RAG1, RAG2, RAI1, RALGAPA1,
RALGDS, RAMP1, RANBP10, RANBP2, RANBP3, RANBP6, RANBP9, RAP1B, RAP1GAP, RAP2A, RAP2B, RAPGEF1, RAPGEF3, RAPGEF6, RAPGEFL1, RARA, RARG, RARS1, RASAL2, RASGRF1, RASGRF2, RASIP1, RASL10B, RASL11A, RASSF5,
RASSF6, RASSF8, RB1, RBBP5, RBBP6, RBBP8, RBBP9, RBCK1, RBFA, RBFOX2, RBIS, RBM12B, RBM15, RBM15B, RBM17, RBM18, RBM19, RBM22, RBM25, RBM26, RBM27, RBM28, RBM33, RBM34, RBM38,
RBM39, RBM45, RBM47, RBM6, RBM8A, RBMS1, RBMX, RBP4, RBPJ, RBPMS, RBSN, RBX1, RC3H1, RCAN1, RCAN2, RCBTB2, RCC1, RCC1L, RCC2, RCCD1, RCHY1, RCL1, RCOR3, RDH10, RDH14,
REEP5, REG4, REL, RELL1, RELT, REPS1, RER1, RERE, RERG, RESF1, RESP18, RETREG2, RETREG3, RETSAT, REV1, REX1BD, REXO2, REXO4, RFC1, RFC2, RFC4, RFC5, RFESD, RFFL, RFK,
RFLNA, RFT1, RFWD3, RFX1, RFX2, RFX3, RFX5, RFXANK, RGCC, RGL2, RGMB, RGN, RGPD8, RGR, RGS10, RGS11, RGS14, RGS17, RGS2, RGS20, RGS3, RGS5, RGS6, RGS9, RHBDD1,
RHBDD2, RHBDF1, RHBG, RHCE, RHEB, RHEBL1, RHEX, RHNO1, RHOB, RHOBTB2, RHOBTB3, RHOC, RHOF, RHOG, RHOJ, RHOQ, RHOT1, RHOT2, RHPN1, RHPN2, RIC1, RIC8A, RIC8B, RIF1, RIGI,
RILP, RILPL1, RIN2, RING1, RIOK1, RIOK2, RIOK3, RIOX2, RIPK1, RIPK4, RIT1, RLIG1, RLN1, RMDN1, RMDN2, RMDN3, RMI2, RMND1, RMND5B, RMP64, RNASE11, RNASE4, RNASEH1, RNASEH2A, RNASEH2B,
RNASEH2C, RNASET2, RND1, RNF10, RNF103, RNF111, RNF113A, RNF114, RNF123, RNF130, RNF138, RNF14, RNF141, RNF144B, RNF145, RNF149, RNF166, RNF168, RNF19A, RNF19B, RNF2, RNF20, RNF207, RNF213, RNF215,
RNF220, RNF38, RNF4, RNF44, RNF6, RNFT1, RNPS1, ROBO3, ROBO4, ROCK2, ROM1, ROMO1, ROR1, RORC, RP9, RPA1, RPAP1, RPAP2, RPE, RPGRIP1, RPGRIP1L, RPH3A, RPH3AL, RPL10A, RPL11,
RPL12, RPL13, RPL13A, RPL15, RPL18, RPL22, RPL22L1, RPL23, RPL23A, RPL24, RPL27, RPL27A, RPL28, RPL29, RPL31, RPL32, RPL35, RPL35A, RPL36, RPL36A, RPL36A-HNRNPH2, RPL36AL, RPL37, RPL37A, RPL39,
RPL4, RPL41, RPL5, RPL6, RPL7, RPL7A, RPL7L1, RPL8, RPL9, RPLP1, RPLP2, RPN1, RPN2, RPP25L, RPP30, RPP38, RPP40, RPRD1A, RPRD1B, RPRM, RPS10, RPS10-NUDT3, RPS12, RPS13, RPS14,
RPS15, RPS16, RPS17, RPS18, RPS19, RPS19BP1, RPS2, RPS20, RPS21, RPS23, RPS26, RPS27, RPS27A, RPS29, RPS3, RPS4X, RPS6KA1, RPS6KA3, RPS6KA4, RPS6KA5, RPS6KB2, RPS6KL1, RPS7, RPSA, RPTOR,
RPUSD4, RRAD, RRAGA, RRAGD, RRAS2, RRBP1, RREB1, RRM1, RRM2B, RRN3, RRP1, RRP15, RRP1B, RRP8, RSAD1, RSAD2, RSBN1, RSF1, RSL1D1, RSPH3, RSRC2, RTCA, RTEL1, RTKN, RTKN2,
RTN2, RTN4, RTN4IP1, RTRAF, RTTN, RUNDC1, RUNDC3A, RUNX1, RUSC1, RUSF1, RUVBL2, RWDD2A, RWDD3, RWDD4, RXFP3, RXRB, RXYLT1, RYK, S100A1, S100A10, S100A11, S100A13, S100A14, S100A2, S100PBP,
S1PR5, SAAL1, SACK1D, SACM1L, SAE1, SALL2, SAMD11, SAMD13, SAMD15, SAMD3, SAMD4B, SAMD8, SAMTOR, SANBR, SAP18, SAP30, SAR1A, SAR1B, SARAF, SARDH, SARNP, SART1, SASH1, SAT1, SAT2,
SATB1, SATB2, SAV1, SAXO1, SAXO2, SAXO4, SAXO5, SAXO6, SAYSD1, SBDS, SBF2, SBK2, SBNO1, SBNO2, SC5D, SCAI, SCAMP1, SCAMP3, SCAMP4, SCAMP5, SCAND3, SCAP, SCAPER, SCARA3, SCARB1,
SCFD1, SCG2, SCG3, SCGN, SCLY, SCMH1, SCN1A, SCN1B, SCN3B, SCN4A, SCN8A, SCN9A, SCNN1A, SCNN1D, SCNN1G, SCO1, SCOC, SCPEP1, SCRN2, SCRN3, SCRT1, SCYL2, SCYL3, SDAD1, SDC1,
SDC2, SDC4, SDCBP, SDCCAG8, SDE2, SDF2, SDF4, SDHAF3, SDHB, SDHC, SDK1, SDR39U1, SDR42E2, SEC11A, SEC11C, SEC13, SEC14L1, SEC14L2, SEC16B, SEC22A, SEC22B, SEC22C, SEC23A, SEC23IP, SEC24A,
SEC24C, SEC24D, SEC31A, SEC61A2, SEC62, SEC63, SECISBP2, SECISBP2L, SEH1L, SEL1L, SEL1L2, SELENOK, SELENOP, SELENOS, SEMA3A, SEMA3B, SEMA3D, SEMA3F, SEMA4B, SEMA6A, SEMA6B, SEMA6C, SEMA7A, SENP1, SENP3,
SENP5, SENP6, SENP8, SEPHS1, SEPSECS, SEPTIN1, SEPTIN10, SEPTIN11, SEPTIN2, SEPTIN8, SEPTIN9, SERHL2, SERINC1, SERINC4, SERINC5, SERP1, SERPINA1, SERPINA11, SERPINA12, SERPINB1, SERPINB6, SERPINB9, SERPINE2, SERPINI1, SERTAD1,
SERTAD2, SERTAD3, SESN1, SESTD1, SET, SETD2, SETD3, SETD4, SETD5, SETD6, SETD9, SETDB2, SETMAR, SETX, SEZ6, SEZ6L, SF1, SF3A1, SF3A2, SF3A3, SF3B3, SF3B4, SF3B6, SFI1, SFMBT2,
SFSWAP, SFT2D1, SFT2D3, SFXN3, SFXN5, SGCE, SGK1, SGK3, SGMS1, SGO1, SGPL1, SGSM1, SH2B1, SH2B2, SH2D4A, SH3BGR, SH3BGRL2, SH3BP1, SH3BP2, SH3GL1, SH3GLB2, SH3KBP1, SH3PXD2B, SH3RF1, SH3RF2,
SH3TC1, SH3YL1, SHANK2, SHARPIN, SHB, SHBG, SHF, SHFL, SHH, SHISA5, SHLD2, SHLD3, SHMT1, SHMT2, SHOC2, SHPRH, SHQ1, SHROOM1, SHTN1, SIAE, SIAH1, SIAH2, SIDT2, SIGIRR, SIGMAR1,
SIKE1, SIL1, SIMC1, SIPA1L3, SIRAL1, SIRAL2, SIRPA, SIRT1, SIRT3, SIRT5, SIRT6, SIVA1, SIX5, SKA1, SKAP2, SKIC2, SKIC8, SKIDA1, SKIL, SKP1, SLAIN2, SLBP, SLC10A7, SLC12A1, SLC12A2,
SLC12A9, SLC13A3, SLC13A5, SLC15A4, SLC16A1, SLC16A3, SLC16A6, SLC17A5, SLC17A9, SLC18B1, SLC19A1, SLC19A2, SLC19A3, SLC1A4, SLC1A5, SLC20A1, SLC20A2, SLC22A17, SLC22A23, SLC22A31, SLC22A4, SLC22A5, SLC23A1, SLC23A2, SLC24A1,
SLC25A1, SLC25A10, SLC25A12, SLC25A13, SLC25A15, SLC25A16, SLC25A18, SLC25A19, SLC25A21, SLC25A23, SLC25A25, SLC25A28, SLC25A32, SLC25A35, SLC25A36, SLC25A37, SLC25A39, SLC25A4, SLC25A40, SLC25A45, SLC25A46, SLC25A5, SLC25A51, SLC25A53, SLC26A2,
SLC26A6, SLC26A8, SLC27A1, SLC27A2, SLC27A5, SLC29A1, SLC2A10, SLC2A3, SLC2A4, SLC2A4RG, SLC2A8, SLC30A4, SLC30A5, SLC30A6, SLC31A2, SLC33A1, SLC33A2, SLC35A1, SLC35A3, SLC35A5, SLC35B1, SLC35B2, SLC35B3, SLC35C1, SLC35D1,
SLC35D2, SLC35D4, SLC35E2A, SLC35E2B, SLC35F1, SLC35F2, SLC35F3, SLC35F5, SLC35F6, SLC35G1, SLC35H1, SLC36A1, SLC36A4, SLC37A2, SLC37A3, SLC38A12, SLC38A2, SLC38A4, SLC38A9, SLC39A1, SLC39A10, SLC39A11, SLC39A13, SLC39A14, SLC39A3,
SLC39A4, SLC39A5, SLC39A6, SLC39A7, SLC39A8, SLC41A2, SLC41A3, SLC43A1, SLC44A1, SLC44A2, SLC45A3, SLC45A4, SLC46A1, SLC47A1, SLC49A4, SLC4A1AP, SLC4A7, SLC50A1, SLC52A2, SLC5A3, SLC5A6, SLC60A2, SLC66A1, SLC66A3, SLC6A6,
SLC6A8, SLC71A1, SLC71A2, SLC71A3P, SLC75A1, SLC7A2, SLC7A5, SLC7A6, SLC7A6OS, SLC7A7, SLC7A8, SLC8A2, SLC8B1, SLC9A1, SLC9A5, SLC9A6, SLC9A7, SLC9A8, SLC9B1, SLC9B2, SLC9D1, SLCO2A1, SLCO2B1, SLCO3A1, SLCO4A1,
SLF1, SLF2, SLIRP, SLIT3, SLTM, SLU7, SLX4, SLX9, SMAD1, SMAD2, SMAD3, SMAD4, SMAD5, SMAD6, SMAD7, SMAGP, SMAP1, SMAP2, SMARCA1, SMARCA2, SMARCA4, SMARCAD1, SMARCAL1, SMARCC2, SMARCD1,
SMARCD2, SMARCE1, SMC3, SMC5, SMC6, SMCO4, SMG1, SMG5, SMG6, SMG7, SMG8, SMIM12, SMIM13, SMIM14, SMIM15, SMIM19, SMIM20, SMIM26, SMIM8, SMLR1, SMNDC1, SMO, SMOC1, SMOX, SMPD1,
SMPD3, SMPD4, SMS, SMTN, SMU1, SMUG1, SMURF1, SMURF2, SMYD4, SMYD5, SNAI1, SNAI2, SNAP23, SNAP29, SNAP47, SNAPC2, SNAPC3, SNAPC4, SNAPC5, SNAPIN, SND1, SNRK, SNRNP200, SNRNP27, SNRNP40,
SNRNP70, SNRPA1, SNRPB2, SNRPD1, SNRPD2, SNRPD3, SNRPE, SNRPF, SNRPN, SNTA1, SNTB1, SNTB2, SNTG1, SNURF, SNX1, SNX11, SNX12, SNX13, SNX15, SNX16, SNX17, SNX2, SNX21, SNX25, SNX29,
SNX3, SNX30, SNX4, SNX6, SNX9, SOAT1, SOAT2, SOCS2, SOCS3, SOCS6, SOCS7, SOD2, SORBS1, SORBS3, SORD, SORL1, SORT1, SOS1, SOS2, SOWAHC, SOX13, SOX5, SOX6, SOX7, SOX9,
SP140L, SP3, SP5, SP7, SPA17, SPACA6, SPACA9, SPAG1, SPAG16, SPAG4, SPAG9, SPART, SPAST, SPATA1, SPATA13, SPATA17, SPATA18, SPATA20, SPATA22, SPATA4, SPATA6, SPATA6L, SPATA7, SPATS2L, SPC25,
SPCS3, SPDL1, SPECC1, SPECC1L, SPEF2, SPG11, SPG21, SPG7, SPHK1, SPHK2, SPICE1, SPIN1, SPIN2B, SPIN3, SPIN4, SPIRE2, SPMIP4, SPMIP6, SPOCK1, SPOCK2, SPON2, SPOP, SPOUT1, SPPL2A, SPPL2B,
SPRED1, SPRED2, SPRTN, SPRY1, SPRY2, SPRY4, SPRYD3, SPRYD4, SPRYD7, SPSB1, SPSB3, SPTAN1, SPTB, SPTBN1, SPTBN4, SPTLC1, SPTSSA, SQSTM1, SRA1, SRARP, SRBD1, SRC, SRCIN1, SREBF1, SREK1IP1,
SRGAP3, SRI, SRM, SRP19, SRP68, SRP72, SRP9, SRPK1, SRPK2, SRPRB, SRR, SRRD, SRRM2, SRRM3, SRRT, SRSF1, SRSF10, SRSF11, SRSF2, SRSF3, SRSF4, SRSF5, SRSF6, SRSF7, SRSF8,
SRSF9, SRXN1, SS18, SS18L1, SS18L2, SSB, SSBP1, SSBP3, SSC4D, SSH2, SSNA1, SSR1, SSR3, SSRP1, SSTR3, SSTR5, SSUH2, ST13, ST20, ST3GAL1, ST3GAL3, ST3GAL5, ST3GAL6, ST6GAL1, ST6GALNAC2,
ST6GALNAC6, ST7, ST8SIA1, STAG2, STAM2, STAMBP, STAP2, STARD10, STARD13, STARD3, STARD3NL, STARD6, STAT1, STAT3, STAT4, STAT5B, STAT6, STAU1, STAU2, STC2, STEAP1, STEAP1B, STEAP2, STEEP1, STIM1,
STIM2, STIP1, STK11IP, STK16, STK17B, STK24, STK25, STK3, STK32C, STK33, STK35, STK38L, STK4, STKLD1, STMN3, STMP1, STOM, STOML1, STOML2, STON2, STOX1, STPG1, STRADA, STRIP2, STRN,
STRN3, STUM, STX10, STX17, STX18, STX1B, STX3, STX6, STX7, STX8, STXBP1, STXBP3, STXBP5, STXBP5L, STYXL1, SUB1, SUCLA2, SUCLG1, SUCLG2, SUGP1, SUGT1, SULT1A2, SULT2B1, SULT6B1, SUMF1,
SUMF2, SUN1, SUN2, SUPT20H, SUPT3H, SUPT4H1, SUPT5H, SUPT6H, SUPT7L, SUPV3L1, SURF4, SVBP, SVIL, SVOP, SYBU, SYCE3, SYCP2, SYMPK, SYN1, SYNCRIP, SYNDIG1L, SYNE1, SYNGAP1, SYNGR2, SYNJ1,
SYNJ2BP, SYNJ2BP-COX16, SYNM, SYNRG, SYP, SYPL1, SYT1, SYT17, SYT4, SYT7, SYT8, SYTL1, SYTL2, SZRD1, SZT2, TAB3, TACC1, TACC2, TACC3, TACO1, TAF1, TAF10, TAF12, TAF13, TAF15,
TAF1B, TAF1C, TAF1D, TAF2, TAF3, TAF4, TAF4B, TAF5L, TAF6, TAF6L, TAF7, TAF8, TAF9, TAF9B, TAFA2, TAFAZZIN, TANC1, TANGO6, TANK, TAOK2, TAP2, TARDBP, TARS3, TAS1R1, TAS2R14,
TASOR2, TASP1, TATDN1, TATDN2, TATDN3, TAX1BP1, TAX1BP3, TBC1D1, TBC1D13, TBC1D14, TBC1D15, TBC1D16, TBC1D19, TBC1D22A, TBC1D23, TBC1D25, TBC1D31, TBC1D32, TBC1D4, TBC1D5, TBC1D7, TBC1D8, TBCB, TBCD, TBCE,
TBCEL, TBCK, TBKBP1, TBL1X, TBL1XR1, TBL3, TBP, TBPL1, TBX10, TBX2, TBX3, TBX6, TBXA2R, TCAF1, TCAF2C, TCAIM, TCEA1, TCEA2, TCEAL1, TCEAL4, TCERG1, TCF12, TCF25, TCF3, TCF7,
TCF7L2, TCFL5, TCIRG1, TCP11L1, TCTN1, TDG, TDP1, TDP2, TDRD10, TDRD7, TDRKH, TDRP, TEAD1, TEAD4, TECPR2, TEF, TEFM, TELO2, TENM3, TENT2, TENT4A, TENT4B, TENT5A, TENT5B, TEP1,
TERF1, TERF2, TESC, TESK2, TESMIN, TET1, TET3, TEX10, TEX14, TEX2, TEX261, TEX264, TEX38, TEX48, TEX9, TF, TFAM, TFAP4, TFCP2, TFE3, TFEB, TFF1, TFG, TFIP11, TFPI,
TFR2, TFRC, TGFA, TGFB3, TGFBI, TGFBR1, TGFBR3, TGFBR3L, TGFBRAP1, TGIF1, TGM2, TGOLN2, TGS1, THADA, THAP1, THAP10, THAP4, THAP5, THAP6, THAP8, THBS3, THBS4, THEM4, THOC1, THOC3,
THOC5, THRB, THSD4, THTPA, THUMPD1, THUMPD2, THUMPD3, THYN1, TIA1, TICAM1, TIGD1, TIGD4, TIGD5, TIGD6, TIMM10B, TIMM17A, TIMM23B, TIMM44, TIMM50, TIMM8A, TIMMDC1, TIMP2, TINAGL1, TINCR, TINF2,
TIPARP, TIPE1, TIRAP, TJP1, TJP2, TJP3, TK1, TK2, TKFC, TKT, TLCD2, TLCD3B, TLE1, TLE2, TLE3, TLE4, TLE5, TLK2, TLL2, TLN1, TLN2, TLR3, TM2D1, TM2D3, TM4SF1,
TM6SF2, TM7SF2, TM7SF3, TM9SF1, TM9SF4, TMA16, TMA7, TMBIM1, TMBIM6, TMC7, TMCC2, TMCO1, TMCO6, TMED10, TMED2, TMED3, TMED6, TMED8, TMEM101, TMEM107, TMEM117, TMEM120A, TMEM120B, TMEM121, TMEM123,
TMEM126A, TMEM127, TMEM128, TMEM129, TMEM131, TMEM132B, TMEM134, TMEM135, TMEM140, TMEM144, TMEM14A, TMEM14B, TMEM150B, TMEM161B, TMEM165, TMEM167A, TMEM168, TMEM169, TMEM17, TMEM170A, TMEM170B, TMEM177, TMEM178A, TMEM179, TMEM179B,
TMEM18, TMEM181, TMEM183A, TMEM184B, TMEM184C, TMEM187, TMEM191B, TMEM192, TMEM200A, TMEM203, TMEM214, TMEM216, TMEM218, TMEM220, TMEM221, TMEM222, TMEM223, TMEM230, TMEM232, TMEM242, TMEM248, TMEM25, TMEM254, TMEM256, TMEM256-PLSCR3,
TMEM259, TMEM260, TMEM263, TMEM266, TMEM267, TMEM268, TMEM278, TMEM35B, TMEM37, TMEM39B, TMEM41A, TMEM41B, TMEM42, TMEM44, TMEM45A, TMEM45B, TMEM50B, TMEM53, TMEM59L, TMEM62, TMEM63A, TMEM64, TMEM65, TMEM68, TMEM69,
TMEM70, TMEM79, TMEM82, TMEM87A, TMEM87B, TMEM8B, TMEM91, TMEM9B, TMLHE, TMOD1, TMPPE, TMPRSS2, TMPRSS5, TMPRSS9, TMT1B, TMTC1, TMTC2, TMTC3, TMUB1, TMX1, TMX2, TMX4, TNFAIP2, TNFAIP3, TNFAIP8,
TNFRSF10A, TNFRSF10B, TNFRSF10C, TNFRSF19, TNFSF12, TNFSF13, TNFSF14, TNFSF4, TNFSF9, TNIP1, TNIP2, TNK1, TNK2, TNKS, TNNC2, TNNI3K, TNPO1, TNRC6A, TNRC6B, TNRC6C, TNS1, TNS2, TOB1, TOB2, TOGARAM1,
TOGARAM2, TOLLIP, TOM1, TOMM20L, TOMM22, TOMM34, TOMM40, TOMM40L, TOMM5, TOMM6, TOMM7, TOP3B, TOR1A, TOR1AIP1, TOR1AIP2, TOR1B, TOR3A, TOR4A, TOX, TOX3, TP53, TP53BP1, TP53I3, TP53INP1, TP53RK,
TPCN1, TPCN2, TPD52, TPD52L1, TPD52L2, TPGS1, TPGS2, TPH2, TPK1, TPM1, TPM4, TPPP, TPRG1L, TPRKB, TPST1, TRA2A, TRA2B, TRABD2A, TRABD2B, TRADD, TRAF1, TRAF2, TRAF6, TRAF7, TRAM1,
TRAM1L1, TRAM2, TRAPPC1, TRAPPC10, TRAPPC11, TRAPPC12, TRAPPC13, TRAPPC14, TRAPPC3, TRAPPC6B, TRAPPC9, TRBV5-3, TRDMT1, TREX1, TRGV3, TRGV4, TRIAP1, TRIB1, TRIB2, TRIB3, TRIM13, TRIM15, TRIM16, TRIM17, TRIM23,
TRIM24, TRIM25, TRIM26, TRIM27, TRIM28, TRIM29, TRIM32, TRIM33, TRIM35, TRIM36, TRIM37, TRIM39, TRIM4, TRIM40, TRIM41, TRIM44, TRIM46, TRIM47, TRIM50, TRIM52, TRIM62, TRIM67, TRIM69, TRIM8, TRIO,
TRIOBP, TRIP10, TRIP11, TRIP12, TRIP4, TRIR, TRIT1, TRMT1, TRMT10A, TRMT11, TRMT112, TRMT6, TRMT61B, TRMU, TRNAU1AP, TRNP1, TRNT1, TRPC1, TRPC4AP, TRPC7, TRPM4, TRPM7, TRPV3, TRUB1, TRUB2,
TSC1, TSC2, TSC22D1, TSC22D4, TSEN15, TSEN34, TSEN54, TSFM, TSG101, TSGA10, TSKU, TSLIG2, TSLIG3B, TSLIG3C, TSN, TSNAXIP1, TSPAN10, TSPAN14, TSPAN15, TSPAN19, TSPAN3, TSPAN6, TSPAN7, TSPAN9, TSR1,
TSR3, TSSK3, TSTD2, TSTD3P, TTC1, TTC13, TTC14, TTC19, TTC21A, TTC21B, TTC23, TTC23L, TTC24, TTC3, TTC31, TTC38, TTC4, TTC7A, TTC8, TTF2, TTI1, TTI2, TTL, TTLL1, TTLL11,
TTLL12, TTLL13, TTLL4, TTLL5, TTPAL, TTR, TTYH1, TUB, TUBA1B, TUBB2A, TUBB3, TUBB4B, TUBB8, TUBE1, TUBG1, TUBGCP3, TUBGCP5, TUBGCP6, TUFM, TULP3, TULP4, TUSC2, TUT1, TUT4, TUT7,
TVP23B, TVP23C, TWF1, TWSG1, TXLNA, TXNDC12, TXNDC15, TXNDC16, TXNDC17, TXNDC5, TXNDC9, TXNIP, TXNL1, TXNL4A, TXNRD1, TXNRD2, TXNRD3, TYMP, TYMS, TYRO3, TYSND1, TYW1, TYW1B, TYW3, TYW5,
TZMP1, U2AF2, U2SURP, UAP1L1, UBA1, UBA2, UBA52, UBAC1, UBAC2, UBALD1, UBAP1, UBAP2, UBAP2L, UBASH3B, UBE2A, UBE2B, UBE2C, UBE2D1, UBE2D2, UBE2D3, UBE2E1, UBE2E3, UBE2G2, UBE2I, UBE2J1,
UBE2Q2P16, UBE2R2, UBE2V2, UBE2Z, UBE3A, UBE3D, UBE4A, UBE4B, UBFD1, UBL7, UBOX5, UBQLN1, UBQLN2, UBR1, UBR3, UBR4, UBR7, UBTD1, UBTF, UBXN1, UBXN11, UBXN2A, UBXN2B, UBXN4, UCHL3,
UEVLD, UFL1, UFM1, UFSP1, UGCG, UGGT1, UGGT2, UGP2, UGT2A3, UGT2B10, UHMK1, UIMC1, ULK1, ULK3, ULK4, UMPS, UNC13A, UNC13D, UNC45A, UNC80, UNKL, UPF1, UPF3A, UPF3B, UPK2,
UPK3BL1, UPP1, UPP2, UQCC1, UQCC2, UQCC5, UQCC6, UQCRC1, UQCRH, URB2, URI1, UROD, USE1, USF2, USH1G, USHBP1, USP1, USP10, USP11, USP12, USP13, USP14, USP15, USP2, USP20,
USP22, USP24, USP25, USP28, USP30, USP32, USP33, USP34, USP36, USP37, USP38, USP39, USP4, USP40, USP42, USP45, USP46, USP47, USP49, USP53, USP54, USP7, USP9X, USPL1, UTP11,
UTP14A, UTP3, UTP4, UTP6, UTRN, UTS2B, UXT, VAC14, VAMP1, VAMP2, VAMP3, VAMP4, VAMP8, VANGL1, VANGL2, VAPA, VARS1, VARS2, VASN, VASP, VAT1, VCPKMT, VDAC1, VDAC2, VDAC3,
VEGFA, VEPH1, VGF, VGLL4, VHL, VIL1, VILL, VIP, VIRMA, VKORC1, VKORC1L1, VMA12, VNN3P, VOPP1, VPS11, VPS13A, VPS13B, VPS13D, VPS16, VPS18, VPS25, VPS26C, VPS28, VPS29, VPS33A,
VPS35L, VPS36, VPS37B, VPS37D, VPS39, VPS45, VPS4A, VPS51, VPS52, VPS53, VPS54, VPS72, VPS9D1, VRK1, VRK2, VRK3, VRTN, VSIG10, VSIG2, VSIR, VSNL1, VSTM2A, VTA1, VTI1B, VTN,
VWA8, VWC2L, WAC, WAPL, WARS1, WAS, WASF1, WASF2, WASHC2A, WASHC2C, WASHC4, WASHC5, WASL, WBP1, WBP4, WDCP, WDFY1, WDFY2, WDR1, WDR11, WDR18, WDR24, WDR25, WDR26, WDR27,
WDR31, WDR33, WDR35, WDR36, WDR37, WDR38, WDR41, WDR43, WDR44, WDR45B, WDR47, WDR53, WDR54, WDR55, WDR59, WDR62, WDR7, WDR70, WDR74, WDR76, WDR81, WDR83, WDR83OS, WDR87, WDR89,
WDR90, WDR93, WEE1, WFDC3, WHAMM, WHR1, WHRN, WIPF2, WIPI1, WIZ, WNK2, WNT1, WNT11, WNT2B, WRAP53, WRAP73, WRNIP1, WSB1, WSB2, WSCD1, WTAP, WTIP, WWC1, WWC2, WWOX,
WWP2, XAB2, XBP1, XIAP, XKR9, XPA, XPC, XPNPEP3, XPO4, XPO5, XPO6, XPO7, XPOT, XPR1, XRCC3, XRCC4, XRCC5, XRN2, XTBD1, XXYLT1, XYLB, YAE1, YAF2, YAP1, YARS1,
YBEY, YBX1, YIF1A, YIPF1, YIPF3, YIPF4, YIPF6, YIPF7, YJU2, YJU2B, YKT6, YME1L1, YOD1, YPEL2, YPEL3, YPEL5, YRDC, YTHDC1, YTHDC2, YTHDF1, YTHDF2, YWHAE, YWHAQ, YWHAZ, YY1,
YY1AP1, ZBBX, ZBED11, ZBED6, ZBED8, ZBED8L, ZBTB1, ZBTB10, ZBTB12, ZBTB14, ZBTB17, ZBTB20, ZBTB21, ZBTB24, ZBTB25, ZBTB26, ZBTB33, ZBTB34, ZBTB35, ZBTB38, ZBTB39, ZBTB4, ZBTB40, ZBTB41, ZBTB42,
ZBTB43, ZBTB45, ZBTB49, ZBTB7A, ZBTB7B, ZBTB8A, ZBTB9, ZC2HC1A, ZC2HC1C, ZC3H10, ZC3H11A, ZC3H12A, ZC3H12D, ZC3H13, ZC3H14, ZC3H15, ZC3H4, ZC3H6, ZC3H7A, ZC3H7B, ZC3HAV1, ZC3HAV1L, ZC3HC1, ZC4H2, ZCCHC14,
ZCCHC17, ZCCHC18, ZCCHC2, ZCCHC4, ZCCHC7, ZCCHC8, ZCCHC9, ZCRB1, ZCWPW1, ZCWPW2, ZDHHC1, ZDHHC11, ZDHHC13, ZDHHC16, ZDHHC20, ZDHHC21, ZDHHC23, ZDHHC3, ZDHHC4, ZDHHC7, ZDHHC8, ZEB1, ZER1, ZFAND1, ZFAND2A,
ZFAND2B, ZFAND3, ZFAND5, ZFHX2, ZFP1, ZFP14, ZFP30, ZFP36, ZFP36L1, ZFP64, ZFP69, ZFP69B, ZFP82, ZFP90, ZFPL1, ZFPM1, ZFR, ZFTRAF1, ZFY, ZFYVE9, ZG16B, ZGPAT, ZGRF1, ZHX1, ZHX1-C8orf76,
ZHX2, ZHX3, ZIC2, ZIC5, ZKSCAN1, ZKSCAN2, ZKSCAN3, ZKSCAN7, ZKSCAN8, ZMAT1, ZMAT3, ZMAT5, ZMPSTE24, ZMYM3, ZMYM4, ZMYM6, ZMYND12, ZMYND19, ZMYND8, ZNF10, ZNF107, ZNF112, ZNF114, ZNF12, ZNF136,
ZNF138, ZNF140, ZNF143, ZNF146, ZNF148, ZNF16, ZNF165, ZNF174, ZNF180, ZNF181, ZNF19, ZNF195, ZNF197, ZNF20, ZNF200, ZNF202, ZNF205, ZNF212, ZNF213, ZNF217, ZNF219, ZNF227, ZNF23, ZNF232, ZNF235,
ZNF236, ZNF24, ZNF25, ZNF254, ZNF256, ZNF26, ZNF260, ZNF263, ZNF264, ZNF266, ZNF267, ZNF273, ZNF274, ZNF276, ZNF277, ZNF28, ZNF280A, ZNF280B, ZNF280D, ZNF282, ZNF286B, ZNF292, ZNF296, ZNF3, ZNF30,
ZNF317, ZNF318, ZNF32, ZNF320, ZNF321P, ZNF322, ZNF324, ZNF324B, ZNF329, ZNF331, ZNF333, ZNF334, ZNF337, ZNF341, ZNF343, ZNF345, ZNF346, ZNF350, ZNF354A, ZNF354B, ZNF358, ZNF362, ZNF367, ZNF383, ZNF385A,
ZNF391, ZNF394, ZNF395, ZNF398, ZNF407, ZNF408, ZNF410, ZNF417, ZNF419, ZNF420, ZNF425, ZNF426, ZNF431, ZNF432, ZNF436, ZNF441, ZNF446, ZNF45, ZNF451, ZNF461, ZNF468, ZNF473, ZNF48, ZNF484, ZNF485,
ZNF487, ZNF491, ZNF493, ZNF501, ZNF507, ZNF510, ZNF511, ZNF511-PRAP1, ZNF512B, ZNF516, ZNF518A, ZNF528, ZNF529, ZNF543, ZNF549, ZNF554, ZNF555, ZNF558, ZNF563, ZNF564, ZNF565, ZNF566, ZNF569, ZNF57, ZNF570,
ZNF579, ZNF582, ZNF587B, ZNF589, ZNF592, ZNF593, ZNF596, ZNF597, ZNF598, ZNF600, ZNF605, ZNF606, ZNF607, ZNF609, ZNF611, ZNF614, ZNF615, ZNF619, ZNF621, ZNF623, ZNF624, ZNF625, ZNF625-ZNF20, ZNF626, ZNF627,
ZNF629, ZNF638, ZNF639, ZNF646, ZNF648, ZNF655, ZNF658, ZNF664, ZNF668, ZNF672, ZNF675, ZNF682, ZNF684, ZNF688, ZNF689, ZNF691, ZNF692, ZNF695, ZNF696, ZNF699, ZNF7, ZNF703, ZNF706, ZNF707, ZNF708,
ZNF709, ZNF71, ZNF714, ZNF721, ZNF724, ZNF737, ZNF74, ZNF76, ZNF765, ZNF768, ZNF77, ZNF770, ZNF771, ZNF773, ZNF775, ZNF778, ZNF780A, ZNF780B, ZNF781, ZNF782, ZNF786, ZNF790, ZNF792, ZNF8, ZNF800,
ZNF805, ZNF808, ZNF816, ZNF821, ZNF827, ZNF83, ZNF830, ZNF839, ZNF84, ZNF845, ZNF846, ZNF852, ZNF860, ZNF875, ZNF878, ZNF879, ZNF891, ZNF91, ZNF92, ZNG1B, ZNG1C, ZNG1E, ZNHIT1, ZNHIT3, ZNHIT6,
ZNRD2, ZNRF1, ZNRF2, ZNRF3, ZPR1, ZRANB3, ZSCAN12, ZSCAN16, ZSCAN2, ZSCAN20, ZSCAN22, ZSCAN25, ZSCAN26, ZSCAN30, ZSCAN31, ZSCAN32, ZSCAN5A, ZSCAN9, ZSWIM1, ZSWIM3, ZSWIM4, ZSWIM7, ZSWIM9, ZUP1, ZW10,
ZWILCH, ZYG11B, ZZEF1, ZZZ3
